GO term: DNA-binding transcription activator activity, RNA polymerase II-specific
Species: Arabidopsis thaliana
Database: Gene Ontology annotations
Description: A DNA-binding transcription factor activity that activates or increases transcription of specific gene sets transcribed by RNA polymerase II.
Identifier: GO:0001228
Synonyms: RNA polymerase II transcription regulatory region sequence-specific DNA binding transcription factor activity involved in positive regulation of transcription; transcriptional activator activity, RNA polymerase II transcription regulatory region sequence-specific DNA binding
Parent terms: is a DNA-binding transcription factor activity, RNA polymerase II-specific; is a DNA-binding transcription activator activity
Aspect: molecular function
Evidence codes: IBA biological aspect of ancestor; IDA direct assay; IEA electronic annotation

Genes annotated directly (8):
- AT1G62970 (Chaperone DnaJ-domain superfamily protein): enables, IDA PMID:30589221
- EIP9 (Chaperone DnaJ-domain superfamily protein): enables, IDA PMID:30523112; IBA
- FHY3 (far-red elongated hypocotyls 3): enables, IDA PMID:32152179
- SUVH1 (SU(VAR)3-9 homolog 1): enables, IDA PMID:30589221
- MYB3R-4 (myb domain protein 3r-4): enables, IDA PMID:17287251
- PC-MYB1 (Homeodomain-like protein): enables, IDA PMID:17287251
- MNP (GATA type zinc finger transcription factor family protein): enables, IDA PMID:26390296
- AT2G01710 (Chaperone DnaJ-domain superfamily protein): enables, IDA PMID:30589221; IBA

Genes annotated directly: enables, IEA (10):
- NF-YB6 (nuclear factor Y, subunit B6)
- NF-YB8 (nuclear factor Y, subunit B8)
- NF-YB10 (nuclear factor Y, subunit B10)
- NF-YB5 (nuclear factor Y, subunit B5)
- NF-YB2 (nuclear factor Y, subunit B2)
- LEC1 (Histone superfamily protein)
- NF-YB7 (nuclear factor Y, subunit B7)
- NF-YB1 (nuclear factor Y, subunit B1)
- NF-YB3 (nuclear factor Y, subunit B3)
- NF-YB4 (nuclear factor Y, subunit B4)

Genes annotated directly: enables, IBA (4):
- AT4G11940 (uncharacterized protein)
- AT4G11930 (uncharacterized protein)
- AT4G38065 (basic helix loop helix (bHLH) DNA-binding superfamily protein)
- AT5G09540 (Chaperone DnaJ-domain superfamily protein)
